Organism: Homo sapiens
Source: DGIdb

Targets (6):
- PGR (progesterone receptor): agonist; ChEMBL, TEND, TdgClinicalTrial
- SHBG (sex hormone binding globulin): NCI
- NFE2L2 (NFE2 like bZIP transcription factor 2): DTC
- AR (androgen receptor): DTC
- ESR1 (estrogen receptor 1): TEND, TdgClinicalTrial
- HSPA5 (heat shock protein family A (Hsp70) member 5): DTC

Compound: NORGESTREL
